# phosphatase activator activity (GO:0019211)

Organism: Mus musculus
Source: miEAA, GO Annotations indirect mature

microRNAs (9):
- mmu-miR-541-5p
- mmu-miR-378b
- mmu-miR-9-5p
- mmu-miR-501-5p
- mmu-miR-129-5p
- mmu-miR-1897-5p
- mmu-miR-27a-3p
- mmu-miR-687
- mmu-miR-362-5p
